# ILsoR(WBbt:0004517)

Organism: Caenorhabditis elegans
Source: WormEnrichr library Anatomic Associations WormBase 2018
Set type: genes associated with an anatomical structure

Genes (11):
- dpy-31 (Zinc metalloproteinase dpy-31)
- ets-4 (Transcription factor ets-4)
- inx-12 (Innexin-12)
- inx-13 (Innexin)
- inx-5 (Innexin-5)
- inx-8 (Innexin-8)
- itx-1 (InTestinal NeureXin-like)
- lev-8 (AcetylCholine Receptor)
- pnc-1 (nicotinamidase)
- ptr-10 (SSD domain-containing protein)
- wrt-6 (Warthog protein 6 N-product)
